nuclear body
Schizosaccharomyces pombe, Gene Ontology annotations

Membraneless organelle present in the nucleoplasm and usually visible by confocal microscopy.

Identifier: GO:0016604
Parent terms: is a intracellular membraneless organelle; part of nucleoplasm
Child terms with annotated genes: cleavage body (5); nuclear ribonucleoprotein granule (6); nuclear exosome focus (9)
Aspect: cellular component
Evidence codes: IBA biological aspect of ancestor; IDA direct assay

Genes annotated directly (8):
- dot2 (ESCRT-II subunit protein Dot2): is active in, IDA (existence overlaps meiotic cell cycle phase) PMID:15992541
- iss10 (protein Iss10): is active in, IDA PMID:24210919; IDA PMID:24713849
- mtl1 (exosome RNA helicase subunit Mtl1): is active in, IDA PMID:24210919; IDA PMID:24713849
- pab2 (poly(A)-binding protein Pab2): is active in, IDA PMID:17213188
- pir2 (C2H2-type zinc finger domain-containing protein): is active in, IDA PMID:24713849; IBA
- red1 (protein Red1): is active in, IDA PMID:24210919; IDA PMID:24713849
- red5 (zinc finger CCCH domain-containing protein): is active in, IDA PMID:24713849
- rmn1 (MTREC (exosome adaptor) complex RNA-binding subunit Rmn1): is active in, IDA PMID:24210919; IDA PMID:24713849

Further genes annotated to more specific terms (13):
tcg1, mug174, rrp6, erh1, dis3, prp2, iss1, prp24, tgs1, SPOM_SPAC222.18, pcf11, mmi1, pla1
